protein maturation (GO:0051604)
Rattus norvegicus, miEAA, GO Annotations indirect mature

microRNAs (2):
- rno-miR-133a-3p
- rno-miR-30a-5p
